# ACRIFLAVINE

Organism: Homo sapiens
Source: Probes & Drugs

Targets (16):
- APEX1 (apurinic/apyrimidinic endodeoxyribonuclease 1): biochemical pActivity 5.2
- BRCA1 (BRCA1 DNA repair associated): biochemical pActivity 5.9
- CASP1 (caspase 1): biochemical pActivity 5.4
- CASP7 (caspase 7): biochemical pActivity 5.5
- CYP3A4 (cytochrome P450 family 3 subfamily A member 4): biochemical pActivity 4.6
- FBXO3 (F-box protein 3): biochemical pActivity 5.65
- HBB (hemoglobin subunit beta): biochemical pActivity 5.6
- HIF1A (hypoxia inducible factor 1 subunit alpha): cellular pActivity 6.0
- HTT (huntingtin): biochemical pActivity 5.0
- KDM4E (lysine demethylase 4E): biochemical pActivity 5.5
- KMT2A (lysine methyltransferase 2A): biochemical pActivity 5.6
- LMNA (lamin A/C): biochemical pActivity 4.75
- MAPT (microtubule associated protein tau): biochemical pActivity 5.35
- MEN1 (menin 1): biochemical pActivity 5.6
- REP: biochemical pActivity 5.28
- RORC (RAR related orphan receptor C): biochemical pActivity 4.8
